Organism: Saccharomyces cerevisiae S288C
Source: Alliance of Genome Resources disease annotations
Evidence codes: IEA electronic annotation

Associated genes (1):
- ENV9 (Env9p): implicated via orthology, IEA based on WWOX (Hsa), Wwox (Mmu)

Disease: autosomal recessive spinocerebellar ataxia 12
An autosomal recessive cerebellar ataxia that is characterized by onset of generalized seizures in infancy, delayed psychomotor development with mental retardation, and cerebellar ataxia and that has material basis in homozygous mutation in the WWOX gene on chromosome 16q23.
Identifier: DOID:0080060
Synonyms: SCAR12; spinocerebellar ataxia with mental retardation and epilepsy
Parent terms: is a autosomal recessive cerebellar ataxia; is a intellectual disability; is a epilepsy
